Organism: Drosophila melanogaster
Source: FlyBase gene groups

Members (6):
- Adh (Alcohol dehydrogenase)
- Aldh (Aldehyde dehydrogenase)
- Aldh-III (Aldehyde dehydrogenase type III)
- Aldh7A1 (Aldehyde dehydrogenase 7 family member A1)
- CG31075 (uncharacterized protein)
- CG8665 (uncharacterized protein)

Gene group: Aldehyde dehydrogenases (nad-dependent) (ALDH)
Identifier: FBgg0002082
Parent terms: subgroup of Aldehyde or oxo oxidoreductases, nad or nadp as acceptor (OXRAONAD)
